# cytoplasmic side of lysosomal membrane (GO:0098574)

Organism: Mus musculus
Source: miEAA, GO Annotations indirect mature

microRNAs (18):
- mmu-miR-376c-3p
- mmu-miR-3112-5p
- mmu-miR-129-5p
- mmu-miR-9-5p
- mmu-miR-3473a
- mmu-miR-3087-3p
- mmu-miR-34b-5p
- mmu-miR-149-5p
- mmu-miR-3064-5p
- mmu-miR-185-5p
- mmu-miR-324-3p
- mmu-miR-7b-5p
- mmu-miR-15a-5p
- mmu-miR-3470b
- mmu-miR-882
- mmu-miR-3085-3p
- mmu-miR-124-3p
- mmu-miR-363-5p
